Organism: Homo sapiens
Source: Harmonizome dataset GeneRIF Biological Term Annotations
Set type: biological term
Association: gene-biological term associations from literature-supported statements describing functions of genes
Measurement: association by literature curation

Genes (300):
CD74 COMP CD81 CHAMP1 COL8A2 CHUK FKBP5 CLINT1 APC COLQ ITGA2 MIR30C1 CRK CEACAM1 TUBGCP6 TNFAIP6 IKBKB LIMS1 VAV3 DKK1 CASP3 ALKBH1 SDCBP GUCA1A DIAPH3
MAPK3 CD55 BNIP1 ABCA1 BMF SELPLG SFN PTK2 ACTC1 NODAL CDK5 EGFR WASL ACP3 KLRG1 HCCS ITGAM SGO1 GPAA1 EPB41 CEL PINK1 PRNP MUC16 F11R
CDKN1B PARP1 FBN1 LIPT1 NUF2 IQSEC1 EPHA2 IL6ST CDKN1A DEFA6 SERPINE1 PRKD1 CPM PAK4 ILK VCAN SDC2 HMOX1 LCK PLXND1 HDAC3 NLGN1 CD47 CYCS CD9
C4B SDC1 PLK1 DSN1 DDR2 PRKG1 PTRH2 LGALS1 CCNB1 MUC1 HIP1R SRC CRIPTO APOE PLSCR1 ST3GAL1 CFH ANXA2 TRIP11 CTLA4 ITGB2 PLEK KNL1 NHERF2 MYO5A
EPB42 CADM4 MYH14 TERF1 SAFB FUT3 LTF COMT EIF4A3 ITGAL SNAP25 MMP7 SELP MFSD2A EP300 EFNB1 CR2 LUM CEACAM16 ABCB1 FGB LGALS3 CDH1 PIAS1 PTPN11
ITGAV SPARC AGFG1 CD36 CCNA2 SERPINB3 CEACAM5 VDR HMGN2 RELB NECTIN1 CD8B CD86 RPS6KB1 HTR2A EFNB2 CLASP2 SKA3 SNCA SATB1 SNAP91 DEFA5 CEACAM6 PDIA3 PI3
PLG CD209 CDK2 OXTR LMNA ACAN CXCL8 FGFR3 CRP SLC4A1 DRD4 MUC17 ARHGAP5 CLEC4M PIK3CG IQGAP1 SORL1 PRG4 MST1 MYRIP FTL BCAM LAMA3 TP73 CD28
SRPK1 CD44 HBB CADM1 IGK CXCL12 SFTPD APP BIRC5 SERPINB5 SLAMF1 SDC3 ANGPT1 EFNA1 ANAPC15 CCN2 GRP NEK2 MMP2 SLC6A4 MAPK1 PICALM NEDD9 EFNB3 BMP2
NECTIN4 KIF2C GUCY2D FARS2 KIF2B ERBB2 BUB1B PPL MIA CSK CBL NDC80 DNAAF19 VCL CD80 CDC20 CXCR4 HACD1 ARID3A CD46 PCSK5 FRA1H PLCB2 TACR1 CAV1
CXADR SEMA3E FGG FBLN1 COL18A1 DOCK2 MUC4 PGR CSF1 AVP CDC42 RCC1 IL1A IFNB1 CDK1 RACK1 ADGRE2 FN1 PTPRC BAAT SPDL1 HNRNPU EPHB6 SELE FBLN5
DMP1 F2 ACKR1 CTNNA1 CTSZ GSK3B OCLN CALCR VLDLR AURKB CENPU TECTA ARF6 CENPE MIR30B DIDO1 GPC3 ELN NF1 VCAM1 ITGB1 BUB1 SAFB2 MAPRE2 IGF1
HLA-C PRKN CDT1 TGFB1 PF4 OPRM1 HTT HSPG2 OXT C1QBP FUT2 IL1B ITGB5 MFGE8 CHI3L1 NCOA2 ITGB3 PLAUR TNF PLAU KMT2A POSTN ICAM1 ETS1 COL17A1

Gene set: attachment
